# congenital nystagmus

Organism: Caenorhabditis elegans
Source: Alliance of Genome Resources disease annotations
Evidence codes: IEA electronic annotation

A pathologic nystagmus, present at birth, characterized by involuntary, rhythmic eye movements; oscillations are usually horizontal in direction.

Associated genes (3):
- vab-3 (Paired box protein 6 homolog): implicated via orthology, IEA based on PAX6 (Hsa)
- hum-6 (Unconventional myosin heavy chain 6): implicated via orthology, IEA based on MYO7A (Hsa)
- ahr-1 (Aryl hydrocarbon receptor protein 1): implicated via orthology, IEA based on AHR (Hsa), Ahr (Mmu)

Further genes annotated to more specific terms (3):
- sax-3 (Protein sax-3)
- let-756 (Protein let-756)
- frm-3 (FYVE, RhoGEF and PH domain-containing protein 6;Moesin/ezrin/radixin homolog 1)

Identifier: DOID:9649
Synonyms: infantile nystagmus
Parent terms: is a physical disorder; is a Infant, Newborn, Diseases; is a pathologic nystagmus
Child terms with annotated genes: spinocerebellar ataxia 27A (1); congenital nystagmus 1 (1); autosomal recessive congenital nystagmus (1); Foveal Hypoplasia (1)
